Organism: Homo sapiens
Source: Harmonizome dataset Pathway Commons Protein-Protein Interactions
Set type: interacting protein
Association: protein-protein associations from low-throughput or high-throughput protein-protein interaction data
Measurement: association by data aggregation

Genes (1319):
AAK1, AARS1, ABCD1, ABCD3, ABI1, ABL1, ABL2, ABR, ACACA, ACAP2, ACLY, ACOT8, ACOX1, ACOX3, ACSF2, ACTB, ACTG1, ACTG2, ACTL6A, ACTN1, ACTN2, ACTN3, ACTN4, ACVR1, ACVR1B,
ACVR2B, ADAM28, ADCK1, ADK, ADRM1, AFF4, AFG3L2, AGK, AGPAT5, AGRN, AHCY, AHNAK, AIMP1, AIMP2, ALAD, ALB, ALDH18A1, ALDH1L2, ALDH2, ALDH3A2, ALDOA, ALPK3, ALYREF, ANAPC5, ANAPC7,
ANKFY1, ANP32A, ANXA1, ANXA2, ANXA6, ANXA9, AP1B1, AP1S1, AP2A1, AP2A2, AP2B1, AP2M1, AP3B1, AP3D1, AP3M1, AP3S1, APEH, APOB, APPL2, ARAF, ARAP3, ARCN1, ARF6, ARFGEF1, ARFGEF2,
ARFRP1, ARG1, ARHGAP1, ARHGAP17, ARHGAP18, ARHGAP4, ARHGAP8, ARHGEF1, ARHGEF10L, ARHGEF2, ARHGEF26, ARHGEF7, ARL15, ARL2, ARL5A, ARL6IP1, ARL8B, ASAH1, ATAD1, ATAD3A, ATAD3B, ATAD3C, ATF2, ATF4, ATG3,
ATG7, ATL3, ATM, ATP1A1, ATP1A2, ATP1A3, ATP1A4, ATP2A1, ATP2A2, ATP2A3, ATP2B1, ATP2B2, ATP2B3, ATP2B4, ATP4A, ATP5F1A, ATP5F1B, ATP5F1C, ATP5PF, ATP6V0C, ATP6V1A, ATP6V1B2, ATP6V1C2, ATP6V1D, ATP6V1E1,
ATP6V1H, ATR, ATXN10, AURKA, AURKB, AZI2, BABAM2, BAD, BAG6, BAIAP2, BARX1, BCAP31, BIN1, BLK, BLOC1S1, BLOC1S2, BLOC1S4, BMP2K, BMPR1A, BNIP1, BRAF, BRD3, BTK, BUB3, BZW2,
C2CD5, CAB39, CAD, CALCOCO2, CALM1, CALR, CAMK1D, CAMK2A, CAMK2B, CAMK2D, CAMK2G, CAMKK2, CAND1, CANX, CAP1, CAPN2, CAPRIN1, CAPZA1, CARD9, CARS1, CASK, CAT, CAVIN1, CCNH, CCNT1,
CCT2, CCT3, CCT4, CCT5, CCT6A, CCT7, CCT8, CDC23, CDC37, CDC42, CDC42BPB, CDC42BPG, CDC42SE2, CDC5L, CDIPT, CDK1, CDK11A, CDK11B, CDK12, CDK2, CDK3, CDK4, CDK5, CDK7, CDK9,
CEBPB, CEP350, CHEK1, CHI3L1, CHLSN, CHMP2A, CHMP6, CHP1, CHUK, CIB1, CIC, CISD2, CKAP4, CKAP5, CLASP2, CLCN7, CLGN, CLK1, CLK3, CLN5, CLPB, CLTA, CLTC, CNOT10, CNOT11,
CNOT3, COG3, COG4, COG5, COL8A1, COLGALT1, COPA, COPB1, COPB2, COPE, COPG1, COPG2, COPZ1, COQ8A, CORO7, CPLX1, CPSF6, CPT1A, CREB1, CREBBP, CSDE1, CSE1L, CSK, CSNK1A1, CSNK1A1L,
CSNK1D, CSNK1E, CSNK1G1, CSNK1G2, CSNK1G3, CSNK2A1, CSNK2A2, CSNK2B, CSTF3, CTPS1, CTPS2, CTSA, CTTN, CUL4A, CUL4B, CUX1, CYFIP1, CYFIP2, CYRIA, CYRIB, DAPK1, DARS1, DCD, DCK, DCLK3,
DCTN2, DCTPP1, DDB1, DDOST, DDR1, DDX17, DDX20, DDX21, DDX5, DFFA, DGKQ, DHCR24, DHCR7, DHX15, DHX9, DIAPH1, DLAT, DLST, DNAJA1, DNAJA2, DNAJC10, DNAJC13, DNAJC9, DNM1, DNM1L,
DNM2, DNM3, DOCK1, DOCK5, DOCK8, DOK1, DOK2, DOP1B, DPYSL2, DSC1, DSG1, DSP, DST, DTNBP1, DUSP3, DYNC1H1, DYNC1I2, DYNC1LI1, DYNC1LI2, DYNLL1, DYNLRB1, DYRK1A, ECPAS, ECSIT, EEA1,
EEF1D, EEF1G, EEF2, EFTUD2, EGFR, EHD1, EHD4, EIF2AK1, EIF2AK2, EIF2AK4, EIF2S1, EIF3A, EIF3B, EIF3C, EIF3D, EIF3E, EIF3F, EIF3G, EIF3H, EIF3I, EIF3J, EIF3L, EIF4A1, EIF4A2, EIF4G1,
EIF4G3, ELAVL1, ELK1, ELMO2, ELMO3, ENO1, EPB41L2, EPB41L5, EPHA2, EPHA5, EPHA7, EPHB1, EPHB2, EPHB3, EPHB4, EPPK1, EPRS1, ERBB2, ERBB3, ERBIN, ERGIC1, ERGIC2, ERGIC3, ERLIN1, ERLIN2,
ESR1, ESYT1, ESYT2, EWSR1, EXOC1, EXOC2, EXOC3, EXOC4, EXOC5, EXOC6, EXOC7, EXOC8, EXOSC10, EXPH5, EZR, FAF2, FAM120A, FAR1, FASN, FBXO22, FDFT1, FER, FERMT1, FES, FGD3,
FGD4, FGF2, FGFR1, FGFR3, FGR, FIG4, FKBP8, FLG2, FLII, FLNA, FLNB, FNBP1L, FOS, FRYL, FUS, FYN, G3BP1, GADD45GIP1, GAK, GALC, GALK1, GANAB, GAPDH, GAPVD1, GARS1,
GART, GBA1, GBF1, GCN1, GDA, GDI2, GEMIN4, GEMIN5, GFPT1, GFPT2, GM2A, GMPS, GNA11, GNA12, GNA13, GNAI2, GNAI3, GNAL, GNAO1, GNAQ, GNAS, GNAT3, GNL3, GOLGA2, GOLGA7,
GOLGB1, GOLIM4, GOLPH3, GOLPH3L, GOLT1B, GOPC, GOSR1, GOSR2, GPRC5A, GRAMD1A, GRIN1, GRIN2D, GRK2, GRK3, GRN, GRTP1, GRWD1, GSK3A, GSK3B, GSN, GSTK1, GTF2I, GTPBP1, GYS1, H1-1,
H2AX, H2BC3, H3-4, H3C2, H4C6, HACD3, HADHA, HADHB, HARS1, HAT1, HAUS1, HAUS3, HAX1, HCK, HDAC1, HDAC6, HEATR3, HEBP1, HGS, HIP1, HIP1R, HIPK1, HLA-B, HMGB1, HMGN1,
HMGN2, HNRNPA1, HNRNPA2B1, HNRNPA3, HNRNPAB, HNRNPC, HNRNPD, HNRNPDL, HNRNPF, HNRNPH1, HNRNPK, HNRNPL, HNRNPM, HNRNPR, HNRNPU, HNRNPUL1, HNRNPUL2, HOOK1, HOOK2, HRNR, HSD17B4, HSP90AA1, HSP90AA2P, HSP90AA4P, HSP90AB1,
HSP90AB2P, HSP90AB4P, HSP90B1, HSPA1B, HSPA4, HSPA5, HSPA8, HSPA9, HSPB1, HSPD1, HSPH1, HTATSF1, HTR2A, HTT, IARS1, IDH1, IDH2, IDS, IGF1R, IGF2BP1, IGF2BP3, IKBIP, IKBKB, IKBKE, IKBKG,
ILF2, ILF3, ILK, ILKAP, IMMT, IMPDH2, INPPL1, INSR, IPO5, IPO7, IPO8, IPO9, IQGAP1, IRF9, IST1, ITGB2, ITGB4, ITPK1, JAK1, JAK2, JUN, JUP, KARS1, KCNK3, KCTD12,
KHDRBS1, KHSRP, KIF11, KIF5A, KIF5B, KIF5C, KIT, KLB, KLC1, KLC2, KLC4, KNTC1, KPNB1, KRT1, KRT10, KRT13, KRT14, KRT15, KRT16, KRT17, KRT18, KRT19, KRT2, KRT4, KRT5,
KRT6A, KRT6B, KRT7, KRT73, KRT77, KRT78, KRT8, KRT80, KRT9, KTN1, L1CAM, LAMB2, LAMP1, LAMP2, LAMTOR3, LANCL1, LARP1, LARP4B, LARS1, LCP1, LEMD3, LGALS3BP, LIMA1, LIMK1, LIMK2,
LIN7C, LMAN2, LMNA, LPCAT1, LPCAT2, LRBA, LRPPRC, LRRC8C, LSG1, LSM14A, LYN, LYZ, M6PR, MAD2L1, MAGI1, MAP1B, MAP1S, MAP2K2, MAP2K3, MAP2K4, MAP3K11, MAP3K2, MAP3K3, MAP3K4, MAP4K2,
MAP4K5, MAPK1, MAPK12, MAPK13, MAPK14, MAPK15, MAPK3, MAPK6, MAPK7, MAPK8, MAPK9, MAPKAPK2, MAPT, MARK1, MARK2, MARK3, MARK4, MARS1, MASP1, MASTL, MATR3, MCC, MCM2, MCM4, MCM6,
MDN1, MELK, MET, METTL1, MLEC, MLLT1, MNAT1, MOB1B, MOGS, MON2, MOSPD2, MRE11, MSH2, MSH6, MTA2, MTOR, MTREX, MVB12A, MVP, MYBBP1A, MYH9, MYL6, MYO1E, MYO1F, MYO6,
MYOF, NAAA, NAGLU, NAP1L1, NAPA, NAPG, NAT10, NAV1, NCAPG, NCK2, NCKAP1L, NCSTN, NDUFS1, NEDD1, NEDD4, NEK11, NEK6, NEK9, NEU1, NF1, NF2, NFATC1, NFATC4, NFKBIA, NHERF1,
NIBAN1, NIBAN2, NIP7, NKIRAS2, NLK, NOMO1, NONO, NOP2, NPEPPS, NPM1, NQO2, NR4A1, NRAS, NRDC, NSF, NSUN2, NTRK1, NUAK1, NUCLEOLIN, NUDC, NUMA1, OGDH, OGDHL, OLA1, OPLAH,
OSBP, OSBPL11, OSBPL3, OSBPL8, OTULINL, OXSR1, PABPC1, PABPC3, PABPC4, PACSIN2, PAICS, PAK4, PCBP1, PCBP2, PCTP, PCYOX1, PDCD4, PDCD6IP, PDE4A, PDHA1, PDHB, PDIA4, PDIA6, PDPK1, PDS5A,
PDS5B, PDZD8, PEA15, PFKL, PFKP, PGAM5, PHB1, PHGDH, PHKG2, PHLDA2, PHLDA3, PICK1, PIGK, PIK3C2A, PIK3R1, PIK3R4, PIM1, PIP4K2C, PITPNA, PITPNM1, PKM, PKMYT1, PKN1, PKN2, PKN3,
PLA2G4A, PLAA, PLD1, PLEC, PLEK2, PLEKHA1, PLEKHF2, PLIN3, PLK1, PLK4, PLOD1, PLS1, PLS3, PMF1, POLD1, POLR1A, POLR1C, PPA2, PPIA, PPL, PPM1B, PPP1CA, PPP1CB, PPP1CC, PPP1R3A,
PPP2CB, PPP2R1B, PPP2R2A, PPT1, PRDX1, PRKAA1, PRKAA2, PRKAB1, PRKAB2, PRKACA, PRKACB, PRKAG1, PRKAG2, PRKAR2A, PRKCA, PRKCB, PRKCD, PRKCG, PRKCQ, PRKCSH, PRKD2, PRKDC, PRMT1, PRMT5, PRPF19,
PRPF4, PRPF6, PRPF8, PRR4, PSAP, PSEN1, PSMA2, PSMA4, PSMA6, PSMA7, PSMB1, PSMB4, PSMC1, PSMC2, PSMC3, PSMC4, PSMC5, PSMC6, PSMD1, PSMD11, PSMD12, PSMD13, PSMD14, PSMD2, PSMD3,
PSMD4, PSMD6, PSMD7, PTBP1, PTK2, PTK2B, PTP4A1, PTPN1, PTPN18, PTPN6, PTPN9, PUF60, QARS, RAB13, RAB18, RAB1A, RAB1B, RAB20, RAB21, RAB25, RAB2A, RAB35, RAB3GAP2, RAB43, RAB5A,
RAB5B, RAB7A, RAB8A, RAB9A, RABL2A, RAC1, RACK1, RAD50, RAF1, RALA, RALB, RAN, RANBP1, RANBP2, RANBP3, RANGAP1, RAP1A, RAP1GDS1, RAP2B, RARS1, RASAL1, RB1, RBBP4, RBBP7, RBMX,
RBX1, REPS1, RHEB, RHOA, RHOF, RHOG, RHOT1, RHOT2, RIC8A, RIN1, RINT1, RIPK2, RMND1, RNH1, RNPEP, ROCK1, ROCK2, RPL10, RPL10A, RPL11, RPL12, RPL13, RPL13A, RPL14, RPL15,
RPL17, RPL18, RPL18A, RPL19, RPL22, RPL23, RPL23A, RPL24, RPL27, RPL27A, RPL3, RPL30, RPL31, RPL35A, RPL37A, RPL4, RPL5, RPL6, RPL7, RPL7A, RPL8, RPLP0, RPLP1, RPN1, RPN2,
RPS10, RPS11, RPS12, RPS13, RPS14, RPS15A, RPS16, RPS18, RPS19, RPS2, RPS20, RPS21, RPS23, RPS24, RPS25, RPS26, RPS27, RPS28, RPS29, RPS3, RPS3A, RPS4X, RPS5, RPS6, RPS6KA1,
RPS6KA2, RPS6KA4, RPS6KA5, RPS6KA6, RPS7, RPS8, RPS9, RPSA, RRAS, RRAS2, RRBP1, RRM1, RRN3, RSU1, RUFY1, RUVBL1, RUVBL2, S100A8, S100A9, SACK1A, SACK1H, SACM1L, SART3, SCAMP1, SCAMP2,
SCAMP3, SCAMP4, SCARB2, SCCPDH, SCFD2, SCYL1, SDF4, SDHA, SEC16A, SEC22B, SEC23B, SEC31A, SEC61A1, SEC61B, SEC61G, SEC63, SEL1L, SELENBP1, SEPTIN10, SEPTIN11, SEPTIN2, SEPTIN7, SEPTIN8, SEPTIN9, SERBP1,
SERPINB12, SERPINB8, SERPINH1, SF3A1, SF3B1, SF3B2, SF3B3, SF3B4, SFPQ, SFT2D2, SFXN3, SGK1, SGK3, SGPL1, SH2D3A, SH3BP1, SH3GL2, SH3GLB1, SH3GLB2, SHANK1, SHC1, SHD, SIGMAR1, SIK2, SIK3,
SKP1, SLC1A5, SLC25A12, SLC25A13, SLC25A24, SLC30A9, SLC3A2, SLC7A5, SLK, SMAD2, SMAD4, SMARCA4, SMARCB1, SMC1A, SMC2, SMC3, SMC4, SMS, SNAP23, SNAP29, SNAPIN, SNF8, SNRNP200, SNRNP40, SNRPA1,
SNRPB2, SNRPD2, SNRPD3, SNRPE, SNTB2, SNX1, SNX12, SNX13, SNX14, SNX15, SNX17, SNX2, SNX27, SNX3, SNX4, SNX5, SNX6, SNX7, SNX8, SNX9, SPC25, SPEG, SPR, SPTAN1, SPTBN1,
SQOR, SQSTM1, SRC, SRF, SRP14, SRP9, SRPK1, SRPRA, SRRM2, SSB, STAM, STARD7, STAT1, STAT3, STAT5A, STAT5B, STAT6, STAU1, STEAP3, STK10, STK11, STK16, STK3, STK33, STK38,
STK39, STK4, STOML2, STRAP, STX12, STX17, STX18, STX3, STX4, STX5, STX7, STXBP2, STXBP3, SUB1, SUN2, SURF4, SYK, SYNCRIP, SYNJ2BP, TAGLN2, TANK, TAOK1, TAOK3, TAP1, TAP2,
TARS1, TBC1D1, TBC1D10B, TBC1D15, TBC1D17, TBC1D4, TBC1D9B, TBK1, TBKBP1, TCP1, TEC, TECR, TELO2, TESK2, TFG, TGFBR1, TGFBRAP1, TGM2, TGM3, TH, THOC2, TIMM50, TINF2, TJP2, TLK2,
TLN1, TM9SF1, TMED1, TMED10, TMED2, TMED9, TMEM94, TMPO, TMX1, TNFAIP8, TNFRSF14, TNIK, TNK1, TNK2, TNPO1, TNPO2, TP53BP1, TPP1, TPR, TRAF2, TRAP1, TRAPPC3, TRAPPC4, TRAPPC5, TRIM28,
TRIP13, TRRAP, TSC1, TSG101, TTC19, TTI1, TTN, TUBA1B, TUBA1C, TUBA4A, TUBAL3, TUBB, TUBB1, TUBB3, TUBB4A, TUBB4B, TUBB8, TUBGCP2, TUFM, TWF1, TXLNA, TYK2, UBA1, UBA52, UBA7,
UBC, UBE3C, ULK3, UNC93B1, UPF1, UQCRC2, URGCP, USE1, USO1, USP15, USP9X, UTRN, VAC14, VAMP3, VAPA, VAPB, VARS1, VASP, VCP, VDAC2, VPS11, VPS16, VPS18, VPS25, VPS26A,
VPS28, VPS29, VPS33A, VPS33B, VPS35, VPS36, VPS37B, VPS39, VPS45, VPS51, VPS52, VRK1, VTA1, WASH2P, WASHC4, WASHC5, WDFY1, WDFY3, WDR77, WEE1, WLS, WWC1, XPO1, XPO4, XPO7,
XPOT, XRCC4, XRCC5, XRCC6, XRN2, YBEY, YBX1, YES1, YIF1A, YKT6, YWHAE, YWHAG, YWHAQ, YWHAZ, ZFPL1, ZMPSTE24, ZNF326, ZW10, ZWILCH

Gene list: RPS6KA3
ribosomal protein S6 kinase, 90kDa, polypeptide 3. This gene encodes a member of the RSK (ribosomal S6 kinase) family of serine/threonine kinases. This kinase contains 2 non-identical kinase catalytic domains and phosphorylates various substrates, including members of the mitogen-activated kinase (MAPK) signalling pathway. The activity of this protein has been implicated in controlling cell growth and differentiation. Mutations in this gene have been associated with Coffin-Lowry syndrome (CLS). [provided by RefSeq, Jul 2008] (NCBI Entrez Gene Database, 6197)
Link: http://www.ncbi.nlm.nih.gov/gene/6197
